# phospholipid metabolic process (GO:0006644)

Organism: Drosophila melanogaster
Source: FlyEnrichr library GO Biological Process GeneRIF Predicted zscore
Set type: genes predicted for the term from their co-expression with genes already linked to it

Genes (52):
18w, Ask1, ATP7, bowl, Bruce, Cad99C, chb, Cirl, Dad, Dhc64C, Drp1, drpr, Dys, eya, Fancm, fwd, Gli, gukh, Itpr, jar, jvl, Kank, klar, Lpin, lqf,
Lrrk, Nf1, Nrx-IV, par-1, Pcf11, pk, PKD, Pkn, Ptp10D, rhea, rols, scrib, sick, Slik, so, Tango1, Tnks, toc, ttk, tud, Ubr3, Usp8, WASp, Wdr62, wit,
wnd, Wnk
